Organism: Bos taurus
Source: Gene Ontology annotations
Aspect: biological process
Evidence codes: IEA electronic annotation

Genes annotated directly (1):
- RANBP3L (RAN binding protein 3 like): involved in, IEA

GO term: mesenchymal cell differentiation involved in bone development
The process in which relatively unspecialized cells acquire specialized structural and/or functional features that characterize the mesenchymal cells of bone as it progresses from its formation to the mature state.
Identifier: GO:1901706
Parent terms: is a mesenchymal cell differentiation; part of bone development
